resistance to chemicals: decreased (desipramine)
Saccharomyces cerevisiae S288C, Saccharomyces Genome Database phenotype annotations

Parent terms: is a resistance to chemicals: decreased

Genes whose perturbation gives this phenotype (56):
- ABF1 (DNA-binding protein ABF1): null, heterozygous diploid, systematic mutation set PMID:14718172
- ASE1 (Ase1p): null, heterozygous diploid, systematic mutation set PMID:14718172
- ATG38 (Atg38p): null, heterozygous diploid, systematic mutation set PMID:14718172
- BOP2 (Bop2p): null, heterozygous diploid, systematic mutation set PMID:14718172
- CBF5 (pseudouridine synthase CBF5): null, heterozygous diploid, systematic mutation set PMID:14718172
- CKB1 (casein kinase 2 regulatory subunit CKB1): null, heterozygous diploid, systematic mutation set PMID:14718172
- CNL1 (Cnl1p): null, heterozygous diploid, systematic mutation set PMID:14718172
- CTK1 (cyclin-dependent serine/threonine protein kinase CTK1): null, heterozygous diploid, systematic mutation set PMID:14718172
- DOP1 (Dop1p): null, heterozygous diploid, systematic mutation set PMID:14718172
- DUG1 (metallodipeptidase): null, heterozygous diploid, systematic mutation set PMID:14718172
- EAF5 (Eaf5p): null, heterozygous diploid, systematic mutation set PMID:14718172
- FRQ1 (frequenin): null, heterozygous diploid, systematic mutation set PMID:14718172
- GLO4 (hydroxyacylglutathione hydrolase GLO4): null, heterozygous diploid, systematic mutation set PMID:14718172
- GOS1 (Gos1p): null, heterozygous diploid, systematic mutation set PMID:14718172
- GSP1 (Ran GTPase GSP1): null, heterozygous diploid, systematic mutation set PMID:14718172
- HNT3 (DNA 5'-adenosine monophosphate hydrolase): null, heterozygous diploid, systematic mutation set PMID:14718172
- INO2 (Ino2p): null, heterozygous diploid, systematic mutation set PMID:14718172
- ISU2 (putative iron-binding protein ISU2): null, heterozygous diploid, systematic mutation set PMID:14718172
- JJJ1 (Jjj1p): null, heterozygous diploid, systematic mutation set PMID:14718172
- KES1 (oxysterol-binding protein KES1): null, heterozygous diploid, systematic mutation set PMID:14718172
- KXD1 (Kxd1p): null, heterozygous diploid, systematic mutation set PMID:14718172
- MEH1 (Meh1p): null, heterozygous diploid, systematic mutation set PMID:14718172
- MGL2 (putative carboxylic ester hydrolase): null, heterozygous diploid, systematic mutation set PMID:14718172
- MRP51 (mitochondrial 37S ribosomal protein bS1m MRP51): null, heterozygous diploid, systematic mutation set PMID:14718172
- MSS4 (1-phosphatidylinositol-4-phosphate 5-kinase): null, heterozygous diploid, systematic mutation set PMID:14718172
- NDL1 (Ndl1p): null, heterozygous diploid, systematic mutation set PMID:14718172
- NEL1 (GTPase-activating protein NEL1): null, heterozygous diploid, systematic mutation set PMID:14718172
- NEO1 (aminophospholipid-translocating P4-type ATPase NEO1): null, heterozygous diploid, systematic mutation set PMID:14718172
- NGL1 (RNA exonuclease): null, heterozygous diploid, systematic mutation set PMID:14718172
- NPR2 (nitrogen permease regulating protein NPR2): null, heterozygous diploid, systematic mutation set PMID:14718172
- PCS60 (Pcs60p): null, heterozygous diploid, systematic mutation set PMID:14718172
- PDR5 (ATP-binding cassette multidrug transporter PDR5): null, heterozygous diploid, systematic mutation set PMID:14718172
- PEX13 (peroxin PEX13): null, heterozygous diploid, systematic mutation set PMID:14718172
- PEX5 (Pex5p): null, heterozygous diploid, systematic mutation set PMID:14718172
- PRM8 (pheromone-regulated DUP240 family protein PRM8): null, heterozygous diploid, systematic mutation set PMID:14718172
- ROM2 (Rho family guanine nucleotide exchange factor ROM2): null, heterozygous diploid, systematic mutation set PMID:14718172
- RRN3 (rDNA-binding RNA polymerase I transcriptional factor): null, heterozygous diploid, systematic mutation set PMID:14718172
- RSO55 (Rso55p): null, heterozygous diploid, systematic mutation set PMID:14718172
- SAM1 (methionine adenosyltransferase SAM1): null, heterozygous diploid, systematic mutation set PMID:14718172
- SBP1 (Sbp1p): null, heterozygous diploid, systematic mutation set PMID:14718172
- SEC72 (Sec63 complex subunit SEC72): null, heterozygous diploid, systematic mutation set PMID:14718172
- SHH4 (protein SHH4): null, heterozygous diploid, systematic mutation set PMID:14718172
- SMP3 (glycosylphosphatidylinositol-alpha 1,2 mannosyltransferase): null, heterozygous diploid, systematic mutation set PMID:14718172
- TCP1 (chaperonin-containing T-complex alpha subunit TCP1): null, heterozygous diploid, systematic mutation set PMID:14718172
- TDH3 (glyceraldehyde-3-phosphate dehydrogenase (phosphorylating) TDH3): null, heterozygous diploid, systematic mutation set PMID:14718172
- TMC1 (Tmc1p): null, heterozygous diploid, systematic mutation set PMID:14718172
- TUB4 (gamma-tubulin): null, heterozygous diploid, systematic mutation set PMID:14718172
- UBP13 (ubiquitin-specific protease UBP13): null, heterozygous diploid, systematic mutation set PMID:14718172
- VPS65 (Dubious open reading frame; unlikely to encode a functional protein, based on available experimental and comparative sequence data; not conserved in closely related Saccharomyces species; 75% of ORF overlaps the verified gene SFH1; deletion causes a vacuolar protein sorting defect and blocks anaerobic growth): null, heterozygous diploid, systematic mutation set PMID:14718172
- YDR053W: null, heterozygous diploid, systematic mutation set PMID:14718172
- YLL017W (pseudo): null, heterozygous diploid, systematic mutation set PMID:14718172
- YLL032C (uncharacterized protein): null, heterozygous diploid, systematic mutation set PMID:14718172
- YLR252W: null, heterozygous diploid, systematic mutation set PMID:14718172
- YNG1 (Yng1p): null, heterozygous diploid, systematic mutation set PMID:14718172
- YNL296W: null, heterozygous diploid, systematic mutation set PMID:14718172
- YOL050C: null, heterozygous diploid, systematic mutation set PMID:14718172
